Organism: Sus scrofa
Source: Gene Ontology annotations
Aspect: biological process
Evidence codes: IEA electronic annotation

Genes annotated directly: involved in, IEA (10):
- IL4I1 (interleukin 4 induced 1)
- FAH (fumarylacetoacetate hydrolase)
- HPDL (4-hydroxyphenylpyruvate dioxygenase like)
- TPH1 (tryptophan hydroxylase 1)
- GSTZ1 (glutathione S-transferase zeta 1)
- TPH2 (tryptophan hydroxylase 2)
- PAH (phenylalanine hydroxylase)
- TAT (tyrosine aminotransferase)
- TH (tyrosine hydroxylase)
- HPD (4-hydroxyphenylpyruvate dioxygenase)

Further genes annotated to more specific terms (17):
NMNAT2 HDC IDO2 TDO2 AMDHD1 HAAO UROC1 HGD PCBD1 ACMSD KMO KYNU HAL FTCD NADSYN1 IDO1 AFMID

GO term: aromatic amino acid metabolic process
The chemical reactions and pathways involving aromatic amino acid family, amino acids with aromatic ring (phenylalanine, tyrosine, tryptophan).
Identifier: GO:0009072
Synonyms: aromatic amino acid family metabolic process; aromatic amino acid family metabolism
Parent terms: is a amino acid metabolic process; is a carboxylic acid metabolic process
Child terms with annotated genes: aromatic amino acid biosynthetic process (2); aromatic amino acid catabolic process (19); 'de novo' NAD+ biosynthetic process from L-tryptophan (8)
